Organism: Homo sapiens
Source: Harmonizome dataset GeneRIF Biological Term Annotations
Set type: biological term
Association: gene-biological term associations from literature-supported statements describing functions of genes
Measurement: association by literature curation

Genes (29):
- ACE (angiotensin I converting enzyme)
- AKT1 (AKT serine/threonine kinase 1)
- ATG2A (autophagy related 2A)
- ATG2B (autophagy related 2B)
- BCHE (butyrylcholinesterase)
- CDH1 (cadherin 1)
- CRP (C-reactive protein)
- CRYAB (crystallin alpha B)
- CST3 (cystatin C)
- DRD4 (dopamine receptor D4)
- GJA5 (gap junction protein alpha 5)
- IRX4 (iroquois homeobox 4)
- KCNE1 (potassium voltage-gated channel subfamily E regulatory subunit 1)
- KCNH2 (potassium voltage-gated channel subfamily H member 2)
- KCNQ1 (potassium voltage-gated channel subfamily Q member 1)
- LCN2 (lipocalin 2)
- LMNA (lamin A/C)
- LMO2 (LIM domain only 2)
- LOXL1 (lysyl oxidase like 1)
- LRRK2 (leucine rich repeat kinase 2)
- PAIP1 (poly(A) binding protein interacting protein 1)
- PKP2 (plakophilin 2)
- RAE1 (ribonucleic acid export 1)
- RELN (reelin)
- SALL4 (spalt like transcription factor 4)
- SCN5A (sodium voltage-gated channel alpha subunit 5)
- SOD1 (superoxide dismutase 1)
- TIMP2 (TIMP metallopeptidase inhibitor 2)
- TNFRSF19 (TNF receptor superfamily member 19)

Set: dispersion
